# endomembrane system

Organism: Candidozyma auris
Source: Gene Ontology annotations
Aspect: cellular component
Evidence codes: IEA electronic annotation

A collection of membranous structures involved in transport within the cell. The main components of the endomembrane system are endoplasmic reticulum, Golgi bodies, vesicles, cell membrane and nuclear envelope. Members of the endomembrane system pass materials through each other or though the use of vesicles.

Genes annotated directly: located in, IEA (5):
B9J08_003263, B9J08_000269, B9J08_000681, B9J08_001228, B9J08_001216

Further genes annotated to more specific terms (152):
B9J08_000023, B9J08_000132, B9J08_000145, B9J08_000206, B9J08_000310, B9J08_000473, B9J08_000519, B9J08_000602, B9J08_000627, B9J08_000749, B9J08_000756, B9J08_000778, B9J08_000889, B9J08_000912, B9J08_000963, B9J08_001038, B9J08_001183, B9J08_001323, B9J08_001365, B9J08_001411, B9J08_001579, B9J08_001586, B9J08_001608, B9J08_001612, B9J08_001790,
B9J08_001804, B9J08_001835, B9J08_001907, B9J08_001916, B9J08_002034, B9J08_002123, B9J08_002137, B9J08_002206, B9J08_002371, B9J08_002380, B9J08_002386, B9J08_002401, B9J08_002597, B9J08_002804, B9J08_002807, B9J08_002819, B9J08_002823, B9J08_002835, B9J08_002865, B9J08_003069, B9J08_003093, B9J08_003310, B9J08_003324, B9J08_003344, B9J08_003347,
B9J08_003360, B9J08_003459, B9J08_003473, B9J08_003482, B9J08_003502, B9J08_003598, B9J08_003612, B9J08_003776, B9J08_003885, B9J08_004042, B9J08_004046, B9J08_004182, B9J08_004206, B9J08_004221, B9J08_004529, B9J08_004549, B9J08_004587, B9J08_004602, B9J08_004611, B9J08_004700, B9J08_004731, B9J08_004938, B9J08_004947, B9J08_005000, B9J08_005095,
B9J08_005165, B9J08_005204, B9J08_005282, B9J08_005283, B9J08_005295, B9J08_005351, B9J08_005400, CJI97_000209, CJI97_000332, CJI97_000400, CJI97_000694, CJI97_000857, CJI97_000894, CJI97_000918, CJI97_000959, CJI97_000965, CJI97_001193, CJI97_001207, CJI97_001239, CJI97_001286, CJI97_001477, CJI97_001576, CJI97_001657, CJI97_001717, CJI97_001724,
CJI97_001858, CJI97_001925, CJI97_001931, CJI97_001955, CJI97_002011, CJI97_002038, CJI97_002114, CJI97_002183, CJI97_002367, CJI97_002374, CJI97_002454, CJI97_002496, CJI97_002563, CJI97_002660, CJI97_002720, CJI97_002765, CJI97_002890, CJI97_003120, CJI97_003141, CJI97_003148, CJI97_003250, CJI97_003382, CJI97_003519, CJI97_003596, CJI97_003609,
CJI97_003717, CJI97_003978, CJI97_004139, CJI97_004195, CJI97_004207, CJI97_004270, CJI97_004340, CJI97_004357, CJI97_004410, CJI97_004437, CJI97_004720, CJI97_004751, CJI97_004765, CJI97_004841, CJI97_004848, CJI97_004897, CJI97_004898, CJI97_004963, CJI97_005027, CJI97_005169, CJI97_005301, CJI97_005388, ERG11, FKS1, HMG1,
PMR1, SLY41

Identifier: GO:0012505
Parent terms: is a cellular anatomical structure
Child terms with annotated genes: nuclear envelope (35); endosome (11); endoplasmic reticulum (69); Golgi apparatus (42); clathrin-coated pit (4); transport vesicle (12); retromer complex (1); nuclear outer membrane-endoplasmic reticulum membrane network (40)
